# negative regulation of heterotypic cell-cell adhesion

Organism: Homo sapiens
Source: Harmonizome dataset GO Biological Process Annotations
Set type: biological process
Association: gene-biological process associations from curated gene annotations
Measurement: association by literature curation

Any process that stops, prevents, or reduces the frequency, rate, or extent of heterotypic cell-cell adhesion. (Gene Ontology, GO_0034115)

Genes (7):
ADIPOQ, APOA1, IL1RN, KLF4, MAP2K5, MAPK7, MYADM

Link: http://amigo.geneontology.org/amigo/term/GO:0034115
